nerve growth factor signaling pathway
Gallus gallus, Gene Ontology annotations

The series of molecular signals initiated by nerve growth factor (NGF) binding to its receptor on the surface of a target cell, and ending with the regulation of a downstream cellular process, e.g. transcription.

Identifier: GO:0038180
Synonyms: nerve growth factor signalling pathway; NGF signaling pathway
Parent terms: is a neurotrophin signaling pathway; part of cellular response to nerve growth factor stimulus
Aspect: biological process
Evidence codes: IBA biological aspect of ancestor; IEA electronic annotation

Genes annotated directly (1):
- NTRK1 (neurotrophic receptor tyrosine kinase 1): involved in, IBA; IEA

Genes annotated directly: involved in, IBA (4):
- BDNF (brain derived neurotrophic factor)
- KIDINS220 (kinase D-interacting substrate 220kDa)
- SHOC2 (SHOC2, leucine rich repeat scaffold protein)
- NGF (nerve growth factor)
